microRNA set: IPO4
Species: Homo sapiens
Database: miEAA, NPInter mature

microRNAs (20):
hsa-miR-101-3p, hsa-miR-132-3p, hsa-miR-144-3p, hsa-miR-193b-3p, hsa-miR-194-5p, hsa-miR-212-3p, hsa-miR-302b-3p, hsa-miR-302c-3p, hsa-miR-3171, hsa-miR-320e, hsa-miR-373-3p, hsa-miR-421, hsa-miR-498-5p, hsa-miR-520b-3p, hsa-miR-520c-3p, hsa-miR-520d-3p, hsa-miR-570-3p, hsa-miR-579-3p, hsa-miR-582-3p, hsa-miR-877-3p
